Organism: Homo sapiens
Source: Enrichr library Rummagene kinases
Set type: gene sets mined from supplementary tables of open-access papers
Resource: https://rummagene.com/

Genes (274):
PDGFB, RPS20, RPLP1, EEF1D, HTRA2, TREML1, PECR, LGALS3, PFDN6, ACP1, BEX3, FCER1G, MCEMP1, RPL24, GPR137, HBQ1, SOD1, MMP8, CSTA, LCN2, BLOC1S1, UNC5A, GSTO1, PGLYRP1, CD177,
RPL6, COX6B1, RPS19BP1, ATP5F1E, ALOX5AP, DNAJC4, STARD10, HBB, ADAMTS2, TRAPPC1, SLC68A1, AIG1, PRDX6, SNX3, UBE2C, RPL34, MED11, THBS3, TMEM88, LY6G5C, IFI27L1, SELENBP1, STXBP2, PGGHG, CPNE5,
PFDN5, IGBP1C, SF3B5, CD63, ELOB, WDR13, KEL, PSTPIP1, ENSA, ROPN1L, ACAA2, ATP6V0E1, SCAND1, STMP1, PRR7, MYL12A, EXOSC4, MSRB2, CA1, RPS9, RPL13A, E2F1, CITED4, HEMGN, UBE2M,
CYBA, SHKBP1, ZDHHC19, MAPK3, AANAT, CEACAM3, MIIP, FLOT1, NTAN1, H2BC13, DDAH2, IMPA2, MYO7B, SRA1, MPP1, RPS27A, H2AJ, MROH6, RPS5, XK, RHOG, SNRPD1, KCNH3, GSTK1, EGFL7,
S100A4, RFXANK, NME4, PDLIM1, OST4, ORMDL2, PTMS, GPR84, GRK6, AHSP, BRK1, MCTS1, TUBB4B, NDUFS5, GZMK, NUTF2, MTX1, NUDT22, CHCHD5, EFCAB12, POMP, GPAA1, MARCHF2, LTA4H, GRAMD1A,
IGBP1, PYGM, ATP5MG, SMARCD3, FAM89B, UBL5, TUBA4A, CAMKK1, DAD1, RPS19, CYB5R1, VPS9D1, BUD31, TRMT112, LSM10, VPS28, DPM2, MYL6, STN1, COX7A2, SCN1B, MYL12B, MAF1, LILRA5, ABTB1,
RABAC1, AIF1, TMEM158, ACRBP, CETN2, COX7A2P2, PARVG, RNF167, PSMD4, HMBS, TPRA1, GP9, TCTA, BABAM1, GMFG, CAMP, TXN, FUT7, BATF, PADI4, BPI, GBA2, ZMAT2, TNNI2, CA4,
CTDSP1, UPP1, HBD, LAMTOR1, RRAGA, RAB32, NUDT1, ATP5F1EP2, MICAL1, CLIC1, PDK3, CEACAM4, ARMH1, HP, MPZ, RPS3, THAP3, CINP, PPM1M, RTN2, NOP10, MSRB1, S100A9, ATP5MGL, GPX1,
NAA38, SNRNP35, GABARAPL2, CST7, UXT, RAB13, ISCU, SDF2, ARF5, GYPE, NT5M, H1-2, HPR, CDC123, EEF1B2, ATG9A, PSMB4, ALPL, FIS1, VSIG4, GYPB, GYPA, PRDX2, KREMEN1, MIMS2,
LTF, NQO2, LTB, GRINA, GPR108, TIMM17B, RPS6, MRPS11, TMEM11, DTNB, UQCR10, MRPL54, TSPO, MFF, SERF2, ACADVL, HSF4, AGTRAP, NINJ2, UROD, PRDX5, ZMYND15, MMP9, RPS27, IFI27L2,
CDA, CEACAM21, PRELID1, LBHD1, IFI27, SLPI, IL1R2, NCF4, RPL21, CPNE1, RPL8, S100A8, PSENEN, NFKBID, TMEM91, TOMM7, ANXA3, RETN, BTBD19, GAPDH, ROMO1, HDGF, DEFA5, VIM

Set: PMC7823074-ciaa751 Suppl Supplementary Table 4.xlsx-Up-reg In DM-TB-Ensembl ID DMPK
Study: PMC7823074
